Organism: Arabidopsis thaliana
Source: Gene Ontology annotations
Aspect: biological process
Evidence codes: IMP mutant phenotype

Genes annotated directly (1):
- CHR1 (chromatin remodeling 1): acts upstream of or within, IMP PMID:19734880

GO term: retrotransposition
A type of transposition in which a transposable element (transposon) copies and pastes itself into a different genomic location by transcription and convertsion of the transcribed RNA back into DNA through reverse transcription.
Identifier: GO:0032197
Synonyms: Class I transposition; retrotransposon transposition; RNA-mediated transposition; transposition via RNA intermediate; transposition, RNA-mediated
Parent terms: is a transposition
